Organism: Homo sapiens
Source: Harmonizome dataset PFOCR Pathway Figure Associations 2024
Set type: pathway
Association: protein-pathway associations extracted from figures in published literature
Measurement: association by literature curation

Genes (8):
- IRF3 (interferon regulatory factor 3)
- IRF7 (interferon regulatory factor 7)
- MYD88 (MYD88 innate immune signal transduction adaptor)
- RIGI (RNA sensor RIG-I)
- TAB2 (TGF-beta activated kinase 1 (MAP3K7) binding protein 2)
- TAB3 (TGF-beta activated kinase 1 (MAP3K7) binding protein 3)
- TIRAP (TIR domain containing adaptor protein)
- TRAF6 (TNF receptor associated factor 6)

Set: PMC1698511__F3
PKR is an intermediary component in TLR signaling (Pathway Figure Optical Character Recognition, )
Study: PMC1698511
Link: https://pfocr.wikipathways.org/figures/PMC1698511__F3.html
